Gene set: thorax
Species: Homo sapiens
Database: Harmonizome dataset TISSUES Curated Tissue Protein Expression Evidence Scores
Description: 1: The part of the mammalian body between the neck and the abdomen; also: its cavity in which the heart and lungs lie. 2: The middle of the three chief divisions of the body of an insect; also: the corresponding part of a crustacean or an arachnid. (BRENDA Tissue and Enzyme Source Ontology, BTO_0001368)
Set type: tissue
Association: protein-tissue associations by integrating evidence from manual literature curation
Measurement: association by literature curation

Genes (1132):
RAB34, H3C3, SLC2A5, RPS24, SRPRB, ZNHIT3, PITRM1, PPP1R12C, OTUD4, SFXN4, QARS, ZNHIT6, GAL3ST4, IL4R, PTPRU, TCF4, CHRNA7, TRA, TAOK2, GFPT2, NRP1, THEMIS2, CD5, PIGM, CDK7,
BRCA1, TMPO, LEF1, ITK, USB1, SYNCRIP, CMAS, FYTTD1, JCHAIN, ZNF146, IKBKB, ATP5PD, AVPR2, PAX1, PTPN6, SAFB, HNRNPD, EEPD1, MUC1, SEMA6B, ERGIC3, ADGRE1, SPDEF, FGG, TPD52,
PDRG1, ZNF140, SEC62, YPEL3, MAEA, EIF3A, RCC1, PGR, LALBA, RNF31, RPUSD4, LGALS1, CARS2, VMAC, SLC25A4, PARPBP, INF2, MTHFD1L, PTP4A1, PPP2R5A, CLTC, SIGLEC10, SEL1L2, KMT5B, ZSCAN30,
PTP4A2, CASP8AP2, NSUN5, GPR132, MTFMT, RBM38, SLAMF8, PSME3, PIGR, BAG1, HIVEP2, HCFC1, SMARCC1, SIK3, RNF20, FOLR1, ADAT2, IFT22, GRB2, PPP4C, STAG3L3, COMMD4, RBMX, CCNG1, APBB1IP,
VPS26C, NEK4, CLIC1, MAGED2, NBPF11, LAMP1, CHEK2, HDLBP, CDKN2C, RDH5, BLOC1S6, ANK3, PKN1, METTL21A, DLG4, PDCD11, ANKRD6, PIAS3, ADAM9, POLL, BLTP2, RAC1, ADPRM, ATG2B, LY75,
MIR1244-1, EXOSC10, SERINC2, PI4KAP2, IL38, GPR157, OAZ3, HMMR, CCNI2, CNOT11, DEPTOR, SERPINB5, DOK7, MMP17, RPL32, H1-3, KCTD17, TMTC1, CANT1, TPRG1, PGAM2, C4B, PCBP2, STARD9, C1orf159,
TFF1, SUCO, ADORA2A, WWP1, BIRC2, CD1E, FKBP3, VDAC1, TMLHE, ZMYND8, FGFR2, CCT8, GGT6, AHSG, OSGIN1, CD1A, SNX29, SLC16A10, AKIRIN1, PFDN6, ACACA, APIP, NOTCH2, THEMIS, TRIM21,
CSN3, GBP2, ATP8B2, XDH, IMPA1, PDZRN4, ODF2L, TNKS2, TMEM198, JTB, ACSM6, CORO1A, NEURL3, NEMF, BFSP1, YY1AP1, GRAP2, PLSCR4, PRDM15, RIMBP2, STK4, TLR3, RBCK1, DLG3, PKD2,
BAZ2B, MYBL2, CYB561, CD4, OVOL2, CYP2U1, PRPF31, ARL5A, KRT7, ZFYVE1, SREK1, POMGNT1, ACTR6, MRC1, IL33R, CMC2, RPL10, VTCN1, EXOSC2, CEP57, ZFYVE27, MEOX1, TRPC4AP, SRSF5, SIGLEC1,
WDR5, ZNF675, VTI1A, SLC1A5, ITIH1, SGO1, PA2G4, SIGMAR1, IKBKG, PLD3, FASTKD4, UBAP2L, GOLGA7, FERMT3, CXCL12, HMCN2, PES1, CYREN, ANKRD17, POP5, SFI1, ACADSB, GABRA5, ZNF350, ANKFY1,
ATP5MG, TPD52L1, ESF1, ZBTB45, PQBP1, COQ8A, EFHD1, MAU2, HP, TPM1, SYCP1, ZDHHC3, EIF5A, SFXN1, MPP1, DAAM1, SCPEP1, BRME1, ST6GALNAC2, HPX, TFAP2B, WNT4, CFAP298, RPAP1, MRPS16,
CD44, MYH4, TP53I3, NPHP3, KLC2, OASL, SNX20, LGR6, MAP7D1, UBR4, USP7, SRPRA, PKP4, COQ8B, SLC35C1, S100A2, IFT74, PGM2, SPIN2B, CD164, RBMXL1, BTAF1, LYSMD3, EDEM1, EVPL,
ZC3HC1, ACYP1, LMAN1, GSTK1, DOCK7, PPP1R8, VPS13C, BMI1, ARHGAP8, YWHAB, MMP19, CIZ1, SGK3, ANO9, CTSV, MCM10, LYZ, CDKN2D, TLE1, BIRC5, FUT7, ADAM11, FGB, FBH1, NR2F2,
MPP7, PCYOX1, SPN, TNFRSF18, RCAN1, ZNF696, RAD17, SOD2, PTCRA, GSDME, CASC3, PRXL2B, RPS20, ATP2A1, PIK3C2G, ZKSCAN2, ING1, MYO18A, PTPRR, KMT5A, BTC, RER1, ST6GAL1, BTN3A3, MACROD2,
CYP2C8, NGFR, FKBP4, ILF2, SIMC1, SEC24C, OGDH, RPL27, KRT16, DOC2A, TMEM259, USP46, HNRNPC, CCDC107, ZNF818P, LPO, LDAF1, COPRS, SNAI1, SNCG, BECN1, LASP1, MYBPC1, SCAI, PELI1,
DAZAP2, ARHGAP35, EGLN2, GNGT2, ALKBH3, STAG2, ZNF485, CRYAB, KPNA2, ESRP1, SPP1, DONSON, COA3, PGAP2, KLHL6, TUBD1, TMEM51, SH2B1, GREB1, PIK3C2B, NCOA4, SORT1, GLYCAM1, SCML4, BACC1,
STK16, DNTT, SCD, ESYT2, LSM14A, GNL2, CCNF, FOXA1, APCDD1L, CEP162, MLPH, VEGFA, ZACN, PPM1M, MC1R, CNOT4, CSN2, ZCCHC3, JPT1, RNF135, PARS2, TRAIP, CSN1S1, FCHO1, AACS,
UHRF1, GET4, SAMSN1, BCL11B, KRIT1, SP100, RNF128, SELENOT, CSTF3, RAB37, ADA2, DMAC1, RRN3, TNRC18, TP73, EOGT, MIMS2, PGAM1, LMCD1, MEAK7, CHAD, DBNL, SPIDR, GNAI2, CSRNP3,
RAB27A, MCL1, RPL29, ACT, STAG3L1, TIMP3, DHX35, NEU4, LRRC26, PLS3, LIN7A, AGR2, CHRNA3, GPR183, HACL1, KCNJ5, TIGD5, GRPR, ALKBH7, CD99L2, SPEF2, NBPF9, LARP1, NRP2, PRLR,
RIC3, RABGAP1, TFAP2C, PFDN5, ACTC1, PRPS2, ITGB5, SLC6A14, NRIP1, PTPN14, DDR2, PLA2G2F, MRPL17, CLCN7, MTA1, PEPD, FGGY, AFG2B, DEPDC1B, RHOA, TXN, MFGE8, SIVA1, RXRB, EBAG9,
NKIRAS2, DUSP5, HSPB1, TRAF5, GPA33, PTTG1IP, SCARB2, BAGE3, PLK4, CAMK4, MRPL41, BMP5, BLID, VIM, UBOX5, CCNT1, NEDD9, MRTFB, FIBP, XAF1, UBE2F, FBXL12, RPS11, WNT7A, TGOLN2,
MIEF2, BCAR1, ERG, SLC23A2, VCPIP1, CYTIP, RABEP2, PGAP1, TDO2, FLI1, JARID2, KLRG2, TPGS1, RGS12, H3C7, CHD3, C14orf93, ATP11B, ZNF620, NAT10, LMO4, DNAJC11, RGS1, HSD17B12, MUC15,
MTPAP, CCR8, NR1H2, CASP10, IKZF3, ABCC11, ARFGAP1, COIL, PDIA3, USP15, ZNF394, CENPF, TPT1, LRG1, ADA, MRPL20, STAP2, TRIM24, ST14, TBX6, GSDMD, AKR1D1, WHAMM, GLRX2, F2RL2,
CCM2, TRIM45, NFKB2, E2F8, HSPA9, CYP2A6, CYP4Z1, PARP10, HMGB1, EDARADD, GGA2, NBPF15, FABP7, APCDD1, ZBED8L, PLCG1, MARVELD3, CEL, FASTKD1, SMPD4, HPN, SNX14, NOD2, LTF, WNT3A,
HMGA1, CCL27, PDLIM7, RLIM, RPL24, NDUFA2, GPSM1, GZMK, CCND3, DCST2, CDC42EP1, CHEK1, FBXW2, TMEM184B, LMF2, INSIG1, ORAI1, ERBB2, DCTN5, H3C8, CIP2A, CEP76, COA4, RUBCN, PARVA,
H1-2, H3C2, NRG1, FGFR4, RPS19, SPINT1, KPNA1, TRAF4, PTPRCAP, DDX19B, CHRDL2, PTTG1, SARNP, ERH, FXR1, SHMT1, KLK12, NEDD1, CKAP2L, TUT4, F2, ZNF574, MUCL1, ADGRG5, ADPRH,
NEK2, PARP4, SPC24, HSPD1, MAGOH, TBC1D17, ASCC2, SLMAP, HAL, ZNF839, DFFA, COPS7A, RPS19BP1, ITM2A, B3GNT7, TPM3, ZCCHC7, H3C10, PSMD6, EXOC7, CALCR, TCTN1, CTNNBL1, PRELID3A, EPN1,
POU2F1, TBC1D16, THSD4, GINS4, PSMD5, WNK1, ZNF788P, ZC3H14, OSBPL11, CCR2, A1BG, PRORP, ATG2A, HHEX, SPHK1, NLRC4, CMYA5, DRG2, PMPCA, CUX1, CALML4, ICE2, STAG1, TUBG2, HCFC1R1,
WDR1, KCNJ11, DIXDC1, SNRPD2, LIN9, PRKAA1, TUBB, PACSIN3, DENND1C, UMODL1, GLS2, ZNF823, TFDP2, KIAA0586, H3C4, AQR, HNRNPK, CCT4, TPI1, TIMM8B, PMCH, TMEM116, LSM4, IFT80, FCSK,
COG7, ABCA7, REV1, TMEM138, AMPH, ADK, CBR1, IRAG2, DDR1, BARD1, SDHC, NONO, RARB, ABCA13, IKZF1, ITIH5, GABRB2, GABARAPL1, GYG2, RPLP2, ANXA6, UGT2B15, DIP2A, CASP8, WNT10A,
RUFY4, NPIPB3, MARS1, TUBG1, PFDN1, MR1, CCL25, DNTTIP2, NSUN5P1, SKA1, NDUFA13, UFM1, PEX1, UAP1, RAB29, SVEP1, ZNF304, RWDD3, UXT, ARGLU1, S100A11, C12orf57, NBPF10, ABCF1, RNF111,
ZNF668, ESR2, C4A, TPD52L2, MATR3, CD59, EIF4E2, CTSO, DDX52, SLC16A11, CDK1, BTN3A2, TPP2, ACTN4, PGLYRP2, FN3KRP, SNTB1, NHEJ1, DSEL, PRL, NUDT1, SLC38A10, ETV5, SLC19A1, PLP2,
TNFSF11, RABEPK, MLST8, THAP6, CD163L1, KRT19, CTTN, TRIM16, DCAF1, RRM2, ADAM15, RAG2, H3C11, UBE2L6, LPAR6, ICOS, TUBB6, FXYD3, PARM1, UBTD2, SRSF8, CLDN7, SLC3A2, SIT1, SLA2,
IL18R1, ATAD3B, RPL36, PARP15, IL22RA2, PIK3IP1, BIN2, HBA1, CEP170B, LETM1, ING2, SLC44A4, KIF15, SLC52A3, PIP, GHDC, ZNF202, SYNE4, TMSB10, RPL30, BTN1A1, PSME4, ATP6V1H, PNPO, SEPTIN1,
SPNS1, CLU, CARMIL1, PTBP1, NIN, KTN1, ESR1, DIPK2B, SLC17A8, SEBOX, ARMC10, ASCC3, NCAPD2, GUSBP1, ZMAT5, POU5F1B, CASP4, SRXN1, SLC61A1, FOXN1, CD320, CXCL16, NAP1L2, CUL1, ZNF175,
SLC46A2, TSPAN17, SUN1, BICDL1, STAG3L2, THUMPD2, TRADD, MUC4, RPP14, MDM4, LPL, ZSCAN32, RAB4B, TMEM256, CLEC3A, CAPZA2, KPNB1, KDM5B, GALNT6, B3GALNT2, CXCR3, ACTG2, RNF207, CUL9, PUS1,
PTPN13, METRNL, EXOC2, HSPA5, TMEM91, PINX1, C3orf52, KRT81, CCPG1, NAGPA, NEU3, ITPRID2, TCF7, H3C1, AZGP1, ACIN1, DIAPH1, PRSS50, CHRFAM7A, HBA2, PPP1R14C, DCAF7, RAN, RBM22, ENAH,
ENTREP1, H3C12, RHEB, DNASE1L2, NUPR1, PODNL1, TP53INP1, SDC1, FBXO3, C1orf115, RPS12, STC2, DCT, LY6E, ADAMTS17, MAGI3, NAP1L1, ATG10, SRP68, GTPBP8, PARP9, PLPP6, XYLB, KANSL1, ZNF467,
ORC3, NADSYN1, ROPN1B, CCDC134, WNT2B, PSMA6, TESPA1, RMDN1, RBM25, PSAP, ERBB4, METTL17, COL4A3, GSTT1, STK3, ZNF135, ETV7, SNTB2, RABGGTA, RNF40, NUTF2, ATXN3, H3C6, NSUN5P2, PLAGL1,
CALCOCO2, IMMT, ATP2C1, PLEKHA8, OR56B1, RUVBL2, PRSS16, PDCD7, STK26, RPS16, PRRC2C, LIG1, UCK1, MTX2, LGALS3BP, SHC1, FBP1, TPM2, CDIPT, ZFP62, CRYGS, KIAA1217, TXNRD1, CENPE, PLG,
ANGPTL4, AMZ2, NBPF12, RPS6KA2, ARL2BP, SUCLG2, MAST4, COQ10A, HM13, SMC5, IGHA2, INO80C, IL21R, RPL38, NBPF1, MTA2, TRAF3, S1PR5, SPIB, B4GALT5, CHRNA1, TERF2, PNN, PTGES, CD36,
SMAD1, CEP85L, LRRC59, PTK6, USE1, MRPL14, KCNAB1, PSMC1, BUD31, ABCG2, GALT, LIMS2, DDX43, PRPS1, ATG16L1, SLC9A6, AIRE, CD27, PDE7A, TRAM1, CCAR1, PHB1, MMP13, CYP2C9, EIF3E,
FABP3, PFKM, DMC1, CLMN, RALB, DNTTIP1, BEX2, PRMT5, ARL8A, TBX3, PERP, WEE2, GNA13, RAE1, CD3E, RPS17, AURKA, BPHL, PRICKLE3, UBE2K, WNT7B, SEPHS1, FKBP5, RPL7, PREX2,
ESCO2, CRISPLD2, QRSL1, TBC1D10A, TMEM63B, UVSSA, ZFYVE28, SPTSSB, HLA-DPA1, RRM1, PHF19, PHF6, AGAP2, RPS27, TREX1, COL9A1, ESCO1, HDAC2, DIAPH3, ACVR2A, LIPC, KRT71, POTEF, ANP32E, CDK5R1,
SLC24A5, PIGA, INPP5K, ATP5MF, DYSF, SLCO1B1, DEAF1, SYTL2, MAX, LYSMD4, SLC9A4, NLRP6, STARD3, SDR42E1, LAT, ZDHHC12, LCK, TCOF1, CRYZL1, UGDH, PSMB7, TNC, BOD1L1, MPHOSPH10, ATF2,
IGFALS, GON4L, NOD1, RPE, VWF, RNPS1, COLQ
